Organism: Gallus gallus
Source: Gene Ontology annotations
Aspect: biological process
Evidence codes: IBA biological aspect of ancestor; IEA electronic annotation

Genes annotated directly (1):
- MTTPL (microsomal triglyceride transfer protein-like): involved in, IBA

Genes annotated directly: involved in, IEA (7):
- APOA1 (apolipoprotein AI)
- APOA2 (apolipoprotein A-II)
- APOA4 (apolipoprotein A4)
- APOA5 (apolipoprotein A5)
- APOC3 (apolipoprotein C3)
- APOLD1 (apolipoprotein L domain containing 1)
- LOC424199 (uncharacterized LOC424199)

Further genes annotated to more specific terms (1):
- CTSD (cathepsin D)

GO term: lipoprotein metabolic process
The chemical reactions and pathways involving any conjugated, water-soluble protein in which the covalently attached nonprotein group consists of a lipid or lipids.
Identifier: GO:0042157
Synonyms: lipoprotein metabolism
Parent terms: is a protein metabolic process
Child terms with annotated genes: lipoprotein catabolic process (1)
